UAGAGUU
Arabidopsis thaliana, miEAA, miRBase Seed family mature

microRNAs (2):
ath-miR781a ath-miR781b
